Organism: Schizosaccharomyces pombe
Source: Gene Ontology annotations
Aspect: biological process
Evidence codes: IMP mutant phenotype; NAS non-traceable author statement

Genes annotated directly (3):
- pcn1 (DNA polymerase delta processivity factor): involved in, NAS PMID:8663159
- hsk1 (Dbf4(Dfp1)-dependent protein kinase Hsk1): involved in, IMP PMID:21095590
- dfp1 (Hsk1-Dfp1 kinase complex regulatory subunit Dfp1): involved in, IMP PMID:21095590

Complexes and other annotated entities (1):
- PCNA homotrimer: involved in, NAS PMID:8663159

Further genes annotated to more specific terms (4):
dsk1, hhp1, hhp2, pph3

GO term: positive regulation of DNA repair
Any process that activates or increases the frequency, rate or extent of DNA repair.
Identifier: GO:0045739
Synonyms: up regulation of DNA repair; up-regulation of DNA repair; upregulation of DNA repair
Parent terms: is a regulation of DNA repair; is a positive regulation of response to stimulus; is a positive regulation of DNA metabolic process
Regulates: positively regulates DNA repair
Child terms with annotated genes: positive regulation of double-strand break repair (4)
